Relations of Homo sapiens PTPRS in curated interaction databases, through Pathway Commons

PTPRS interacts with ARRDC3 (IntAct/BioGRID) [PMID 28514442, 33961781]; CASKIN2 (IntAct/BioGRID) [PMID 27880917]; CCDC47 (IntAct/BioGRID) [PMID 30021884]; CCL3 (BioGRID) [PMID 33961781]; CDC42 (BioGRID) [PMID 31871319]; CDH1 (BioGRID) [PMID 21126580]; CDH16 (BioGRID) [PMID 33961781]; CEACAM21 (IntAct/BioGRID) [PMID 26186194, 28514442, 33961781]; CEACAM8 (BioGRID) [PMID 33961781]; CEP126 (IntAct/BioGRID/HPRD) [PMID 16169070]; CGREF1 (BioGRID) [PMID 33961781]; CHD3 (IntAct/BioGRID/HPRD) [PMID 16169070]; CLU (IntAct/BioGRID) [PMID 28514442, 33961781]; CRLF1 (BioGRID) [PMID 33961781]; CRP (IntAct/BioGRID) [PMID 28514442, 33961781]; CSNK1G2 (BioGRID) [PMID 33961781]; CSTL1 (BioGRID) [PMID 33961781]; CTLA4 (BioGRID) [PMID 33961781]; DLL1 (BioGRID) [PMID 33961781]; EDAR (BioGRID) [PMID 33961781]; EEF1G (IntAct/BioGRID/HPRD) [PMID 16169070]; EGFR (HPRD) [PMID 10435588]; EIF4A2 (IntAct/BioGRID) [PMID 17353931]; EPO (BioGRID) [PMID 33961781]; FBXO2 (BioGRID) [PMID 33961781].
PTPRS interacts with FBXO6 (BioGRID) [PMID 22268729]; FCGRT (IntAct/BioGRID) [PMID 28514442, 33961781]; FEZ1 (IntAct/BioGRID/HPRD) [PMID 16169070]; FGFR1 (IntAct) [PMID 34591642]; FKBP9 (IntAct/BioGRID) [PMID 28514442, 33961781]; GCN1 (BioGRID) [PMID 28675297]; GET4 (BioGRID) [PMID 28675297]; GINM1 (IntAct/BioGRID) [PMID 26186194, 28514442, 33961781]; GPC2 (BioGRID) [PMID 25624497]; GPC3 (BioGRID) [PMID 25624497]; GPC4 (BioGRID) [PMID 25624497]; GPC6 (BioGRID) [PMID 25624497]; GPRC5B (BioGRID) [PMID 33961781]; GTF3C3 (IntAct) [PMID 32814053]; HEPACAM2 (IntAct/BioGRID) [PMID 26186194, 28514442, 33961781]; HLA-DPA1 (IntAct/BioGRID) [PMID 26186194, 28514442, 33961781]; HNRNPL (BioGRID) [PMID 28611215]; IFNAR1 (BioGRID) [PMID 33961781]; IL13RA2 (IntAct/BioGRID) [PMID 28514442, 33961781]; IL1RAP (BioGRID) [PMID 22357843]; IL20RB (BioGRID) [PMID 33961781]; IL31 (BioGRID) [PMID 33961781]; KAT5 (IntAct/BioGRID/HPRD) [PMID 16169070]; KCNE3 (BioGRID) [PMID 33961781]; KCNE4 (BioGRID) [PMID 33961781].
PTPRS interacts with KLRG2 (IntAct/BioGRID) [PMID 28514442, 33961781]; LIPG (IntAct/BioGRID) [PMID 28514442, 33961781]; LRRIQ1 (IntAct/BioGRID) [PMID 28514442, 33961781]; LRRTM4 (BioGRID) [PMID 25624497]; MANSC1 (IntAct/BioGRID) [PMID 28514442, 33961781]; MAPT (IntAct) [PMID 35063084]; MARCHF1 (BioGRID) [PMID 33961781]; MMP3 (IntAct/BioGRID) [PMID 26186194, 28514442, 33961781]; MOB4 (IntAct/BioGRID) [PMID 16169070]; MRAP2 (IntAct/BioGRID) [PMID 28514442, 33961781]; NME2 (BioGRID) [PMID 26896769]; NRSN1 (BioGRID) [PMID 33961781]; NTRK1 (BioGRID) [PMID 25921289]; NTRK3 (IntAct/BioGRID) [PMID 25624497, 28514442, 33961781, 35384245]; OPTC (BioGRID) [PMID 33961781]; PCDH12 (IntAct/BioGRID) [PMID 28514442, 33961781]; PCDHGA7 (BioGRID) [PMID 33961781]; PCDHGB1 (IntAct/BioGRID) [PMID 28514442, 33961781]; PDGFRB (BioGRID) [PMID 33961781]; PFN2 (IntAct/BioGRID/HPRD) [PMID 16169070]; PGRMC1 (BioGRID) [PMID 31067491]; PKD1 (BioGRID) [PMID 21126580]; PPFIA1 (IntAct/BioGRID/HPRD) [PMID 8524829, 9624153, 27880917]; PPFIA2 (BioGRID/HPRD) [PMID 9624153]; PPFIA3 (BioGRID/HPRD) [PMID 9624153].
PTPRS interacts with PRPH2 (BioGRID) [PMID 33961781]; PRSS55 (BioGRID) [PMID 26496610]; PSMD1 (BioGRID) [PMID 28675297]; PTCH2 (BioGRID) [PMID 33961781]; PTN (IntAct/BioGRID/HPRD) [PMID 16169070]; PTPRA (HPRD) [PMID 10777529]; PTPRB (BioGRID) [PMID 33961781]; PTPRD (BioGRID/HPRD) [PMID 9566880, 22357843, 28675297]; PTPRE (HPRD) [PMID 12376545]; PTPRF (IntAct/BioGRID) [PMID 27880917]; PTPRM (HPRD) [PMID 12376545]; PTPRN (IntAct/BioGRID/HPRD) [PMID 16273344]; RAB35 (IntAct/HPRD) [PMID 16169070]; RAC1 (BioGRID) [PMID 31871319]; RAC3 (BioGRID) [PMID 31871319]; RHOA (BioGRID) [PMID 31871319]; RHOB (BioGRID) [PMID 31871319]; RHOC (BioGRID) [PMID 31871319]; RHOH (BioGRID) [PMID 31871319]; RHOJ (BioGRID) [PMID 31871319]; RHOQ (BioGRID) [PMID 31871319]; RHOU (BioGRID) [PMID 31871319]; RND2 (BioGRID) [PMID 31871319]; RNF149 (BioGRID) [PMID 33961781]; RRBP1 (IntAct/BioGRID) [PMID 30021884].
PTPRS interacts with RUSF1 (IntAct/BioGRID) [PMID 28514442]; RYK (BioGRID) [PMID 21875946, 33961781]; SCGB2A2 (BioGRID) [PMID 33961781]; SETDB1 (IntAct/BioGRID/HPRD) [PMID 16169070]; SEZ6L (BioGRID) [PMID 33961781]; SGCA (BioGRID) [PMID 33961781]; SLC25A13 (HPRD) [PMID 16169070]; SLC39A5 (IntAct/BioGRID) [PMID 28514442, 33961781]; SLITRK1 (BioGRID) [PMID 25394468]; SMC1A (BioGRID) [PMID 28675297]; SMC2 (BioGRID) [PMID 28675297]; SMC4 (BioGRID) [PMID 28675297]; SMIM5 (BioGRID) [PMID 33961781]; SPANXN4 (BioGRID) [PMID 33961781]; ST14 (BioGRID) [PMID 33961781]; STX11 (IntAct/BioGRID) [PMID 28514442]; SUMO2 (IntAct) [PMID 16169070]; SYT11 (BioGRID) [PMID 33961781]; TGFBR2 (IntAct/BioGRID) [PMID 26186194, 28514442, 33961781]; TGOLN2 (BioGRID) [PMID 35696571]; TMEM231 (IntAct/BioGRID) [PMID 26186194, 28514442, 33961781]; TMEM30B (IntAct/BioGRID) [PMID 28514442]; TMEM59 (BioGRID) [PMID 33961781]; TMPRSS13 (BioGRID) [PMID 33961781]; TNF (IntAct/BioGRID) [PMID 26186194, 28514442, 33961781].
PTPRS interacts with TNFSF8 (IntAct/BioGRID) [PMID 28514442, 33961781]; TOP3B (BioGRID) [PMID 35748872]; TRIM25 (BioGRID) [PMID 29117863]; TRIO (IntAct/BioGRID) [PMID 27880917]; TUBB2A (IntAct/BioGRID) [PMID 16169070]; UBR1 (IntAct/BioGRID/HPRD) [PMID 16169070]; UGGT1 (BioGRID) [PMID 28675297]; UGT1A7 (BioGRID) [PMID 33961781]; UNC119 (IntAct/BioGRID/HPRD) [PMID 16169070]; UTP14A (IntAct/BioGRID/HPRD) [PMID 16169070]; VIRMA (BioGRID) [PMID 29507755]; ZFP36L2 (BioGRID) [PMID 29449217].